# GO0006486 protein glycosylation

Organism: Homo sapiens
Source: miEAA, miRWalk GO mature

microRNAs (50):
hsa-miR-18a-5p, hsa-miR-744-5p, hsa-miR-10b-5p, hsa-miR-30b-5p, hsa-let-7i-5p, hsa-miR-192-5p, hsa-let-7g, hsa-miR-1301-3p, hsa-miR-10a-5p, hsa-miR-98-5p, hsa-miR-16-5p, hsa-miR-320a-3p, hsa-let-7a-5p, hsa-miR-155-5p, hsa-miR-331-3p, hsa-miR-30c-5p, hsa-miR-484, hsa-miR-3648, hsa-let-7b-5p, hsa-miR-128-3p, hsa-miR-199a-3p, hsa-miR-7-5p, hsa-miR-24-3p, hsa-miR-335-5p, hsa-miR-1180-3p,
hsa-miR-215-5p, hsa-miR-222-3p, hsa-miR-196a-5p, hsa-miR-1-3p, hsa-miR-100-5p, hsa-miR-132-3p, hsa-miR-375-3p, hsa-let-7c-5p, hsa-miR-26b-5p, hsa-let-7e, hsa-miR-183-5p, hsa-miR-562, hsa-miR-148b-3p, hsa-miR-34a-5p, hsa-miR-124-3p, hsa-miR-21-5p, hsa-let-7i, hsa-miR-193b-3p, hsa-miR-324-3p, hsa-miR-125b-5p, hsa-miR-186-5p, hsa-miR-193a-3p, hsa-let-7d, hsa-miR-204-5p, hsa-miR-33a-5p
